microRNA set: CCNB2
Species: Homo sapiens
Database: miEAA, NPInter mature

microRNAs (3):
- hsa-miR-489-3p
- hsa-miR-9-5p
- hsa-miR-23b-3p
